AP-1 adaptor complex
Homo sapiens, Harmonizome dataset GO Cellular Component Annotations 2023

A heterotetrameric AP-type membrane coat adaptor complex that consists of beta1, gamma, mu1 and sigma1 subunits and links clathrin to the membrane surface of a vesicle; vesicles with AP-1-containing coats are normally found primarily in the trans-Golgi network. In at least humans, the AP-1 complex can be heterogeneric due to the existence of multiple subunit isoforms encoded by different genes (gamma1 and gamma2, mu1A and mu1B, and sigma1A, sigma1B and sigma1C). (Gene Ontology, GO_0030121)

Link: http://amigo.geneontology.org/amigo/term/GO:0030121
Set type: cellular component
Association: gene-cellular component associations from curated gene annotations
Measurement: association by literature curation

Genes (12):
- AP1M1 (adaptor related protein complex 1 subunit mu 1)
- AP1G1 (adaptor related protein complex 1 subunit gamma 1)
- AP1G2 (adaptor related protein complex 1 subunit gamma 2)
- CLBA1 (clathrin binding box of aftiphilin containing 1)
- SYNRG (synergin gamma)
- AP1M2 (adaptor related protein complex 1 subunit mu 2)
- SLC18A3 (solute carrier family 18 member A3)
- AP1B1 (adaptor related protein complex 1 subunit beta 1)
- AFTPH (aftiphilin)
- AP1S3 (adaptor related protein complex 1 subunit sigma 3)
- AP1S1 (adaptor related protein complex 1 subunit sigma 1)
- AP1S2 (adaptor related protein complex 1 subunit sigma 2)
